FKBP11 (Homo sapiens): relations recorded in MSigDB transcription factor motif sets

FKBP11 has its expression controlled by LEF1; MAX; MYC; MYOG; SP1; TCF3; VDR.